# DAZ1

Organism: Homo sapiens
Source: Harmonizome dataset Pathway Commons Protein-Protein Interactions
Set type: interacting protein
Association: protein-protein associations from low-throughput or high-throughput protein-protein interaction data
Measurement: association by data aggregation

deleted in azoospermia 1. This gene is a member of the DAZ gene family and is a candidate for the human Y-chromosomal azoospermia factor (AZF). Its expression is restricted to premeiotic germ cells, particularly in spermatogonia. It encodes an RNA-binding protein that is important for spermatogenesis. Four copies of this gene are found on chromosome Y within palindromic duplications; one pair of genes is part of the P2 palindrome and the second pair is part of the P1 palindrome. Each gene contains a 2.4 kb repeat including a 72-bp exon, called the DAZ repeat; the number of DAZ repeats is variable and there are several variations in the sequence of the DAZ repeat. Each copy of the gene also contains a 10.8 kb region that may be amplified; this region includes five exons that encode an RNA recognition motif (RRM) domain. This gene contains three copies of the 10.8 kb repeat. However, no transcripts containing three copies of the RRM domain have been described; thus the RefSeq for this gene contains only two RRM domains. [provided by RefSeq, Jul 2008] (NCBI Entrez Gene Database, 1617)

Genes (13):
- ATF2 (activating transcription factor 2)
- DAZAP1 (DAZ associated protein 1)
- DZIP3 (DAZ interacting zinc finger protein 3)
- DAZL (deleted in azoospermia like)
- JUN (Jun proto-oncogene, AP-1 transcription factor subunit)
- DZIP1 (DAZ interacting zinc finger protein 1)
- BOLL (boule RNA binding protein)
- DZIP1L (DAZ interacting zinc finger protein 1 like)
- UBC (ubiquitin C)
- PUM2 (pumilio RNA binding family member 2)
- DAZAP2 (DAZ associated protein 2)
- QKI (QKI, KH domain containing RNA binding)
- DYNLL1 (dynein light chain LC8-type 1)

Link: http://www.ncbi.nlm.nih.gov/gene/1617
